Therapeutic Target Database, clinical trial target

Drugs by highest clinical status
Phase 1/2: PBGM01; AXO-AAV-GM1; LYS-GM-101
Preclinical: 5N,6S-(N'-butyliminomethylidene)-6-thio-1-deoxygalactonojirimycin; N-Octyl-4-epi-beta-valienamine

Function: Isoform 1: Cleaves beta-linked terminal galactosyl residues from gangliosides, glycoproteins, and glycosaminoglycans.
EC number: EC 3.2.1.23
Synonyms: Lactase; Elastin receptor 1; ELNR1; Acid beta-galactosidase
Gene: GLB1
Target: Beta-galactosidase (GLB1)
